GO term: response to cortisone
Species: Rattus norvegicus
Database: Gene Ontology annotations
Description: Any process that results in a change in state or activity of a cell or an organism (in terms of movement, secretion, enzyme production, gene expression, etc.) as a result of a cortisone stimulus. Cortisone is a natural glucocorticoid steroid hormone that is metabolically convertible to cortisol. Cortisone is synthesized from cholesterol in the cortex of the adrenal gland under the stimulation of adrenocorticotropin hormone (ACTH). The main physiological effect of cortisone is on carbohydrate metabolism; it can stimulate increased glucose release from the liver, increased liver glycogen synthesis, and decreased utilization of glucose by the tissues.
Identifier: GO:0051413
Synonyms: response to cortisone stimulus
Parent terms: is a response to glucocorticoid; is a response to alcohol; is a response to ketone
Child terms with annotated genes: cellular response to cortisone stimulus (2)
Aspect: biological process
Evidence codes: IEP expression pattern

Genes annotated directly (2):
- Si (sucrase-isomaltase): involved in, IEP PMID:6935673
- Glb1 (galactosidase, beta 1): involved in, IEP PMID:6411136

Further genes annotated to more specific terms (2):
- Mir455 (microRNA 455)
- Mir125a (microRNA 125a)
